Phenotype: Pica
Species: Homo sapiens
Database: Human Phenotype Ontology gene annotations
Description: An appetite for and the persistent ingestion of non-food substances such as clay. In order to diagnose pica, this behavior must have persisted over a period of at least one month.
Identifier: HP:0011856
Parent terms: is a Abnormal eating behavior

Genes with this phenotype in their diseases (9):
- ASH1L (ASH1 like histone lysine methyltransferase): intellectual developmental disorder, autosomal dominant 52 (OMIM:617796, 1/1)
- CDK13 (cyclin dependent kinase 13): congenital heart defects, dysmorphic facial features, and intellectual developmental disorder (OMIM:617360, 1/7)
- CHD8 (chromodomain helicase DNA binding protein 8): intellectual developmental disorder with autism and macrocephaly (OMIM:615032, 1/1)
- DHPS (deoxyhypusine synthase): neurodevelopmental disorder with seizures and speech and walking impairment (OMIM:618480, 1/5)
- ELP2 (elongator acetyltransferase complex subunit 2): intellectual developmental disorder, autosomal recessive 58 (OMIM:617270, 2/2)
- PGM2L1 (phosphoglucomutase 2 like 1): neurodevelopmental disorder with hypotonia, dysmorphic facies, and skin abnormalities (OMIM:620191, 1/4)
- RNU4-2 (RNA, U4 small nuclear 2): neurodevelopmental disorder with hypotonia, brain anomalies, distinctive facies, and absent language (OMIM:620851, 2/49)
- TAF4 (TATA-box binding protein associated factor 4): intellectual developmental disorder, autosomal dominant 73 (OMIM:620450, 1/1)
- ZSWIM6 (zinc finger SWIM-type containing 6): neurodevelopmental disorder with movement abnormalities, abnormal gait, and autistic features (OMIM:617865, 2/7)
